L-2-hydroxyglutaric aciduria
Mus musculus, Rat Genome Database disease ontology annotations

An 2-hydroxyglutaric aciduria that involves damage to cerebellum affecting movement coordination resulting in problems with balance and muscle coordination (ataxia).

Identifier: DOID:0050574
Synonyms: L2HGA; L2HGDH-RELATED CONDITION; L-2-hydroxyglutaric acidemia; L-2-hydroxyglutaricacidemia
Parent terms: is a 2-hydroxyglutaric aciduria; is a cerebellar disease
Evidence codes: IAGP association of genotype and phenotype; ISO sequence orthology

Genes annotated directly (1):
- L2hgdh (L-2-hydroxyglutarate dehydrogenase): IAGP from MouseDO; ISO from OMIM; ISO from ClinVar PMID:15385440; 2 more
